Regulator (lncRNA or gene): AF119895
Species: Homo sapiens
Database: LncTarD

Positively regulated targets (1):
- NXF3 (nuclear RNA export factor 3): Hepatocellular carcinoma, ceRNA(miR-6508-3p), cell migration(+);cell invasion(+); PMID 29274323
